# BRISC complex (GO:0070552)

Organism: Homo sapiens
Source: miEAA, GO Annotations indirect mature

microRNAs (81):
hsa-let-7a-5p, hsa-let-7b-5p, hsa-miR-107, hsa-miR-124-3p, hsa-miR-1264, hsa-miR-1277-5p, hsa-miR-134-3p, hsa-miR-183-5p, hsa-miR-186-5p, hsa-miR-190a-3p, hsa-miR-193b-3p, hsa-miR-208a-5p, hsa-miR-208b-5p, hsa-miR-2115-5p, hsa-miR-223-5p, hsa-miR-26b-5p, hsa-miR-2861, hsa-miR-297, hsa-miR-3121-5p, hsa-miR-3136-3p, hsa-miR-3157-5p, hsa-miR-3184-3p, hsa-miR-335-5p, hsa-miR-3616-5p, hsa-miR-423-3p,
hsa-miR-4265, hsa-miR-4269, hsa-miR-4271, hsa-miR-4278, hsa-miR-4296, hsa-miR-4322, hsa-miR-4428, hsa-miR-4514, hsa-miR-4533, hsa-miR-4635, hsa-miR-4652-3p, hsa-miR-4691-3p, hsa-miR-4692, hsa-miR-4716-3p, hsa-miR-4725-3p, hsa-miR-4726-3p, hsa-miR-4742-5p, hsa-miR-4743-3p, hsa-miR-4747-5p, hsa-miR-5011-5p, hsa-miR-511-3p, hsa-miR-515-5p, hsa-miR-516a-3p, hsa-miR-516b-3p, hsa-miR-5192,
hsa-miR-5196-5p, hsa-miR-519d-5p, hsa-miR-519e-5p, hsa-miR-567, hsa-miR-5695, hsa-miR-573, hsa-miR-574-5p, hsa-miR-596, hsa-miR-615-3p, hsa-miR-625-5p, hsa-miR-627-3p, hsa-miR-627-5p, hsa-miR-629-3p, hsa-miR-670-3p, hsa-miR-6715b-5p, hsa-miR-6732-5p, hsa-miR-6780b-5p, hsa-miR-6794-5p, hsa-miR-6805-5p, hsa-miR-6849-3p, hsa-miR-6867-5p, hsa-miR-7114-5p, hsa-miR-7155-3p, hsa-miR-7162-5p, hsa-miR-7705,
hsa-miR-7977, hsa-miR-8081, hsa-miR-924, hsa-miR-92a-3p, hsa-miR-937-5p, hsa-miR-940
